Organism: Homo sapiens
Source: ChEA3 tissue library, endocrine glands
Content: genes co-expressed with the factor in samples of this tissue

Co-expressed genes (300):
ZNF280B, NEUROD1, MRPS23, SOX11, SLC24A2, PAQR8, CRB1, INPP5F, RNF152, RP11-154D6.2, PTGR3, DAAM1, EFR3B, RP11-179A10.2, SIX3, ZNF333, SHOX, SLC13A5, ZNF3, NOVA1, PAN3, C5orf63, ABHD18, CPB1, XPNPEP3,
LRRC69, METTL2A, PRRT2, ZBTB8B, NEUROD2, SEZ6, P2RX5-TAX1BP3, MIX23, ZNF419, HINFP, RP11-24B13.2, RP11-628J14.1, BECN1P2, SHH, OR4A42P, ZNF268, OR52E3P, LLPHP1, MARK2P10, NMD3, AC004987.10, RP11-441A11.1, AC236040.1, OR5AS1, CBX3P8,
HNRNPDLP3, OR51H2P, RP4-591B8.3, OR4K16P, RP11-1267H10.1, OR4P4, RP11-500M10.1, AC010468.3, OR5BN2P, TP53TG3HP, OR7A11P, HMGN1P32, LLNLF-191E4.2, MTND2P25, OR4C11, RP11-529A4.16, CYCSP44, MTCO3P4, RP11-348M3.6, RP11-485B17.12, RP11-75N20.2, RP11-796L2.1, PCNPP2, RP11-157E21.2, OR4A13P,
HSFY1P1, RP1-202I21.3, RP11-179H18.8, RARRES2P8, RP11-313I2.8, MTCO3P1, KRTAP4-5, RP1-203C2.2, RP11-134C1.1, CTC-661I16.2, VN1R4, RP11-101E5.2, RP11-20E23.1, RP11-266I3.8, RP11-5P18.3, HMGB1P32, OR4Q2, RP11-775E10.1, CYP2C58P, RP11-135M8__A.1, GS1-466O4.2, OR4C10P, RP11-960H2.2, RP11-1037D22.1, AC005178.1,
KRTAP13-1, XXBAC-B33L19.10, HPRT1P3, RP3-468B3.4, IGHVIII-20-2, BSNDP4, SSU72L3, RP11-43A1.1, FAM90A6P, KRTAP9-8, MED28P5, MED6P1, OR8H1, RP11-291O7.1, SOCS2P1, KRTAP15-1, DEFT1P2, AGGF1P9, OR5M13P, RP11-790I12.3, RP11-421N10.1, OR1A1, RP11-267C16.2, KRTAP19-4, OR4C50P,
OR51C4P, OR5BN1P, AGGF1P7, OR51D1, RP11-269M20.2, OR4C16, GS1-466O4.5, VN1R65P, RP11-795A2.2, OR4A44P, RP11-286H14.2, RP11-149P14.1, AC098817.5, RP11-598F17.2, UBE2V1P4, RBM22P12, GU182343.1, TOMM20P3, RP11-224P11.1, FTLP18, OR10AG1, AC005609.2, DEFB108D, OR5AC2, PAXBP1P1,
PGAM1P13, RCC2P2, RP1-300I2.3, RP11-167H9.1, RP11-350G8.4, RP11-402G3.6, RP11-402P6.6, RP11-432M8.14, RP13-34L8.7, RP13-359K18.1, SLC2A13P1, OR4C48P, RP3-437C15.2, MTND1P26, LCE6A, CTB-60E11.12, AC092570.1, OR5BE1P, AC104843.4, OR1E3, RP11-403N16.5, CLUHP11, RP11-505K1.1, BRWD1P1, OR4S1,
RP5-925F19.1, RP11-108M12.2, RP11-617O8.1, ELK1P1, RP11-303G3.10, RP11-630H24.4, CTD-2011G17.1, RP11-346K17.3, MED15P4, DRAXINP1, OR4X1, RP11-782E2.2, H4C7, RP11-280K24.6, FTLP19, RP11-360K13.2, OR4C13, RP11-12P19.2, RP11-435O11.5, BTBD7P2, OR7G2, OR2G2, RP1-50A13.1, OR4T1P, RP11-1277H1.3,
AC092578.1, AZU1P1, OR10C1, PRAMEF32P, IGKV2D-38, RP11-228O6.2, AC073465.2, MTND6P8, RP11-25P11.2, RP1-43O17.1, MTND1P33, OR51P1P, DUXAP6, OR4A18P, OR8J1, RP11-113D6.9, MSRB1P1, LCE3E, AC009500.2, RPF2P2, RP11-626I20.2, DEFB107A, RP11-140I16.2, KRT128P, CFTRP3,
CH507-236L23.4, OR4A15, RP3-491M17.1, AC008984.5, CTC-461H2.3, DEFA11P, FABP12P1, IGHVII-65-1, KRTAP9-3, PTP4A1P5, RBMY1A3P, RP11-499P1.1, RP11-587P21.1, RP11-5K16.3, RP11-670N15.2, RP11-672A2.7, RP11-864G5.8, RP13-324D24.1, SEPTIN14P17, SLC2AXP1, TUBBP11, XXBAC-BPG13B8.11, FTHL17, CTD-2151A2.3, RP11-738O11.9,
RP11-341A22.1, RP11-460E7.9, AC083939.1, IGKV3-31, MTND6P14, RP1-281E18.1, RP1-91N13.1, RP11-932O9.3, RP3-364H10.1, TRIM60P16, ARAFP2, HNRNPRP2, KRTAP19-2, OR4R3P, RP11-144A16.5, RP11-163O19.1, RP11-29A2.1, RP13-146A14.1, UBTFL10, RP11-56P9.8, CRIPTOP1, AC005741.2, CH17-232I21.1, RP11-622A1.1, RP5-1004I9.2,
AC018865.11, UBQLN4P2, COX6B1P7, AP1B1P2, RP11-75A5.1, SLC25A20P1, APOOP3, COX6CP4, CU104787.1, RP11-508N22.11, RP11-805L22.1, RP11-488I4.2, OR2B3, RARRES2P7, RP11-856M7.7, TRAV7, RP11-158L12.2, RP11-79J24.1, RP11-557C9.3, RP11-893G17.4, RP5-945F2.1, CIR1P3, OR4A11P, RPP40P2, RP11-80N2.2

Transcription factor: ZC3H8 (zinc finger CCCH-type containing 8)
